Relations of Homo sapiens UQCRH in MSigDB transcription factor motif sets, through Pathway Commons

UQCRH has its expression controlled by ELF2; ELK1; ESRRA; ETS1; FOXM1; GABPA; GABPB1; GABPB2; SPZ1; STAT1; STAT5A; TFDP1; YY1; ZBTB14.